PMC8863481-3758697.f1.docx-3-DOWN 4
Homo sapiens, Enrichr library Rummagene signatures

Study: PMC8863481
Set type: gene sets mined from supplementary tables of open-access papers
Resource: https://rummagene.com/

Labelled down (20):
- AIF1L (allograft inflammatory factor 1 like)
- KIF18B (kinesin family member 18B)
- PRC1 (protein regulator of cytokinesis 1)
- YBX2 (Y-box binding protein 2)
- KIF5B (kinesin family member 5B)
- FRMD8P1 (FERM domain containing 8 pseudogene 1)
- SLF2 (SMC5/6 complex localization factor 2)
- LOXL3 (lysyl oxidase like 3)
- CEP55 (centrosomal protein 55)
- WDR82 (WD repeat domain 82)
- LANCL1 (LanC like glutathione S-transferase 1)
- STARD4 (StAR related lipid transfer domain containing 4)
- DNA2 (DNA replication helicase/nuclease 2)
- MCM10 (minichromosome maintenance 10 replication initiation factor)
- CAVIN1 (caveolae associated protein 1)
- MVD (mevalonate diphosphate decarboxylase)
- FRMD8 (FERM domain containing 8)
- CDK1 (cyclin dependent kinase 1)
- BICD2 (BICD cargo adaptor 2)
- SQLE (squalene epoxidase)
